Organism: Homo sapiens
Source: Enrichr library PheWeb 2019
Set type: genes mapped to variants associated with a trait
Resource: http://pheweb.sph.umich.edu/

Genes (31):
- ACTL7B (actin like 7B)
- ANK1 (ankyrin 1)
- ASAH1 (N-acylsphingosine amidohydrolase 1)
- C4orf33 (chromosome 4 open reading frame 33)
- CDH7 (cadherin 7)
- EVC2 (EvC ciliary complex subunit 2)
- FGF14 (fibroblast growth factor 14)
- FRK (fyn related Src family tyrosine kinase)
- GPC5 (glypican 5)
- HUNK (hormonally up-regulated Neu-associated kinase)
- ILRUN (inflammation and lipid regulator with UBA-like and NBR1-like domains)
- KCND3 (potassium voltage-gated channel subfamily D member 3)
- KCNMA1 (potassium calcium-activated channel subfamily M alpha 1)
- LPCAT1 (lysophosphatidylcholine acyltransferase 1)
- LRP1B (LDL receptor related protein 1B)
- MTHFD1 (methylenetetrahydrofolate dehydrogenase, cyclohydrolase and formyltetrahydrofolate synthetase 1)
- NAT1 (N-acetyltransferase 1)
- NAT2 (N-acetyltransferase 2)
- NPIPA8 (nuclear pore complex interacting protein family member A8)
- PCDH17 (protocadherin 17)
- PCM1 (pericentriolar material 1)
- REG1A (regenerating family member 1 alpha)
- RGS18 (regulator of G protein signaling 18)
- RP1-241P17.4
- SC5D (sterol-C5-desaturase)
- SLC10A2 (solute carrier family 10 member 2)
- TBCD (tubulin folding cofactor D)
- TRIO (trio Rho guanine nucleotide exchange factor)
- TYSND1 (trypsin like peroxisomal matrix peptidase 1)
- UBE2NL (ubiquitin conjugating enzyme E2 N like (gene/pseudogene))
- ZPLD1 (zona pellucida like domain containing 1)

Gene list: Myalgia and myositis unspecified
